Sezary syndrome ORPHA:3162
Homo sapiens, Enrichr library Orphanet Augmented 2021

Set type: genes associated with a disease
Resource: http://www.orphadata.org/

Genes (102):
- AOAH (acyloxyacyl hydrolase)
- ARHGAP25 (Rho GTPase activating protein 25)
- ARHGAP30 (Rho GTPase activating protein 30)
- ARHGAP9 (Rho GTPase activating protein 9)
- BIN2 (bridging integrator 2)
- CCR2 (C-C motif chemokine receptor 2)
- CCR5 (C-C motif chemokine receptor 5)
- CCR7 (C-C motif chemokine receptor 7)
- CD2 (CD2 molecule)
- CD247 (CD247 molecule)
- CD28 (CD28 molecule)
- CD3D (CD3 delta subunit of T-cell receptor complex)
- CD3E (CD3 epsilon subunit of T-cell receptor complex)
- CD3G (CD3 gamma subunit of T-cell receptor complex)
- CD40LG (CD40 ligand)
- CD48 (CD48 molecule)
- CD5 (CD5 molecule)
- CD52 (CD52 molecule)
- CD53 (CD53 molecule)
- CD6 (CD6 molecule)
- CD96 (CD96 molecule)
- CEACAM21 (CEA cell adhesion molecule 21)
- CST7 (cystatin F)
- CTLA4 (cytotoxic T-lymphocyte associated protein 4)
- CXCR3 (C-X-C motif chemokine receptor 3)
- CYTH4 (cytohesin 4)
- CYTIP (cytohesin 1 interacting protein)
- DOK2 (docking protein 2)
- DPEP2 (dipeptidase 2)
- EVI2B (ecotropic viral integration site 2B)
- GBP5 (guanylate binding protein 5)
- GIMAP1 (GTPase, IMAP family member 1)
- GIMAP2 (GTPase, IMAP family member 2)
- GIMAP4 (GTPase, IMAP family member 4)
- GIMAP5 (GTPase, IMAP family member 5)
- GIMAP6 (GTPase, IMAP family member 6)
- GIMAP7 (GTPase, IMAP family member 7)
- GIMAP8 (GTPase, IMAP family member 8)
- GMFG (glia maturation factor gamma)
- GNLY (granulysin)
- GPR171 (G protein-coupled receptor 171)
- GPR174 (G protein-coupled receptor 174)
- GPR183 (G protein-coupled receptor 183)
- GPR65 (G protein-coupled receptor 65)
- GVINP1 (GTPase, very large interferon inducible pseudogene 1)
- GZMA (granzyme A)
- GZMB (granzyme B)
- GZMH (granzyme H)
- GZMK (granzyme K)
- ICOS (inducible T cell costimulator)
- IKZF1 (IKAROS family zinc finger 1)
- IL10RA (interleukin 10 receptor subunit alpha)
- IL12RB1 (interleukin 12 receptor subunit beta 1)
- IL16 (interleukin 16)
- IL18RAP (interleukin 18 receptor accessory protein)
- IL2RA (interleukin 2 receptor subunit alpha)
- IL2RB (interleukin 2 receptor subunit beta)
- IL2RG (interleukin 2 receptor subunit gamma)
- ITGAL (integrin subunit alpha L)
- ITK (IL2 inducible T cell kinase)
- JAML (junction adhesion molecule like)
- KLRB1 (killer cell lectin like receptor B1)
- LCP2 (lymphocyte cytosolic protein 2)
- LSP1 (lymphocyte specific protein 1)
- LTB (lymphotoxin beta)
- LY9 (lymphocyte antigen 9)
- MYO1F (myosin IF)
- NKG7 (natural killer cell granule protein 7)
- P2RY10 (P2Y receptor family member 10)
- PARVG (parvin gamma)
- PRF1 (perforin 1)
- PSTPIP1 (proline-serine-threonine phosphatase interacting protein 1)
- PTPRC (protein tyrosine phosphatase receptor type C)
- PYHIN1 (pyrin and HIN domain family member 1)
- RASAL3 (RAS protein activator like 3)
- S1PR4 (sphingosine-1-phosphate receptor 4)
- SASH3 (SAM and SH3 domain containing 3)
- SELL (selectin L)
- SELPLG (selectin P ligand)
- SH2D1A (SH2 domain containing 1A)
- SIRPG (signal regulatory protein gamma)
- SLA (Src like adaptor)
- SLAMF1 (signaling lymphocytic activation molecule family member 1)
- SLAMF6 (SLAM family member 6)
- SNX20 (sorting nexin 20)
- TAGAP (T cell activation RhoGTPase activating protein)
- TBX21 (T-box transcription factor 21)
- THEMIS (thymocyte selection associated)
- TIGIT (T cell immunoreceptor with Ig and ITIM domains)
- TNFRSF1B (TNF receptor superfamily member 1B)
- TNFSF8 (TNF superfamily member 8)
- TRAC (T cell receptor alpha constant)
- TRAF3IP3 (TRAF3 interacting protein 3)
- TRAT1 (T cell receptor associated transmembrane adaptor 1)
- TRAV17 (T cell receptor alpha variable 17)
- TRAV21 (T cell receptor alpha variable 21)
- TRAV4 (T cell receptor alpha variable 4)
- TRBC1 (T cell receptor beta constant 1)
- TRBV19 (T cell receptor beta variable 19)
- TRBV2 (T cell receptor beta variable 2)
- UBASH3A (ubiquitin associated and SH3 domain containing A)
- ZAP70 (zeta chain of T cell receptor associated protein kinase 70)
